# exocyst localization

Organism: Schizosaccharomyces pombe
Source: Gene Ontology annotations
Aspect: biological process
Evidence codes: IMP mutant phenotype

Any process in which an exocyst is transported to, or maintained in, a specific location. An exocyst is a protein complex peripherally associated with the plasma membrane that determines where vesicles dock and fuse.

Genes annotated directly (3):
- spn4 (septin Spn4): involved in, IMP PMID:41171630
- spn2 (septin spn2): involved in, IMP PMID:41171630
- spn1 (septin Spn1): involved in, IMP PMID:41171630

Identifier: GO:0051601
Synonyms: establishment and maintenance of exocyst localization; exocyst localisation
Parent terms: is a protein-containing complex localization
